Organism: Homo sapiens
Source: Enrichr library UK Biobank GWAS v1
Set type: genes mapped to variants associated with a trait
Resource: https://www.ukbiobank.ac.uk/tag/gwas/

Genes (30):
NR2F1, SMAD3, PRRT1, PKHD1, NLGN1, PDIA6, PTPN22, BRAP, SLC39A8, TRIM40, UFD1, SLC6A15, HLA-DQB1, NFAT5, LY6G5C, MAGI3, DLG2, MICA, TRAFD1, NEGR1, C6orf15, ZFP64, CDKN2B, STK32C, HAPSTR1,
AIF1, C2, TCF7L2, HLA-DQA1, PBX3

Set: Long-standing illness/disability/infirmity 2188
